Organism: Gallus gallus
Source: miEAA, miRBase Seed family mature

microRNAs (1):
gga-miR-6615-5p

microRNA set: UGGGGAC
